Organism: Danio rerio
Source: Alliance of Genome Resources disease annotations
Evidence codes: IEA electronic annotation

Associated genes (2):
- si:dkey-192p21.6 (si:dkey-192p21.6): implicated via orthology, IEA based on HGSNAT (Hsa), Hgsnat (Dme)
- hgsnat (heparan-alpha-glucosaminide N-acetyltransferase): implicated via orthology, IEA based on HGSNAT (Hsa), Hgsnat (Mmu)

Disease: mucopolysaccharidosis type IIIC
A mucopolysaccharidosis III that has material basis in homozygous or compound heterozygous mutation in the HGSNAT gene on chromosome 8p11.2-p11.1.
Identifier: DOID:0111393
Synonyms: Acetyl-CoA alpha-glucosaminide acetyltransferase deficiency; heparan-alpha-glucosaminide N-acetyltransferase deficiency; HGSNAT deficiency; MPS 3 C; MPS3C; MPS III C
Parent terms: is a autosomal recessive disease; is a mucopolysaccharidosis III
